Organism: Homo sapiens
Source: Harmonizome dataset HumanCyc Pathways
Set type: pathway
Association: protein-pathway associations from curated pathways
Measurement: association by literature curation

Genes (15):
ITPKC, ITPKB, IPPK, INPP5D, OCRL, ITPK1, SYNJ1, INPP5A, INPP5J, INPP5K, ITPKA, IPMK, INPPL1, INPP5B, SYNJ2

Set: 1D-myo-inositol hexakisphosphate biosynthesis II (mammalian)
Link: http://humancyc.org/HUMAN/NEW-IMAGE?type=PATHWAY&object=PWY-6362
